# intestinal epithelial cell differentiation

Organism: Danio rerio
Source: ZFIN single-gene phenotypes, by affected structure or process
Aspect: biological process

The process in which a relatively unspecialized cell acquires specialized features of a columnar/cuboidal epithelial cell of the intestine.

Genes whose perturbation gives this phenotype (3):
- ascl1a (achaete-scute family bHLH transcription factor 1a): (process quality) ascl1a<t25215/t25215> ZDB-PUB-130207-8
- pllp (plasmolipin): (process quality) pllp<pd1116/pd1116> ZDB-PUB-150224-2
- ruvbl2 (RuvB-like AAA ATPase 2): (disrupted) ruvbl2<fw039k/fw039k> ZDB-PUB-021204-1

Further genes annotated to more specific terms (3):
med24, mib1, selenoh

Identifier: GO:0060575
Parent terms: is a columnar/cuboidal epithelial cell differentiation; part of digestive tract development
Child terms with annotated genes: intestinal epithelial cell development (1); interstitial cell of Cajal differentiation (1); enterocyte differentiation (2)
